oxygen transport
Candida tropicalis MYA-3404, Gene Ontology annotations

The directed movement of oxygen (O2) into, out of or within a cell, or between cells, by means of some agent such as a transporter or pore.

Identifier: GO:0015671
Parent terms: is a gas transport
Aspect: biological process
Evidence codes: IEA electronic annotation

Genes annotated directly: acts upstream of or within, IEA (7):
CTRG_05855, CTRG_01406, CTRG_04767, CTRG_02658, CTRG_05862, CTRG_02659, YHB5
